Organism: Mus musculus
Source: Enrichr library MGI Mammalian Phenotype 2017
Set type: genes associated with a phenotype

Genes (68):
Abcb11, Abcb4, Acox1, Agl, Ank1, Bbs5, Bco1, Bcr, Bhmt, Bmal1, Boc, Bpnt1, Cacna1b, Ccr2, Cdc26, Cebpa, Comt, Crh, Cth, Cyp1a1, Degs1, Dnm1l, Entpd5, Faim, Gc,
Gclm, Glmp, Gnmt, Gpat3, Gsta4, Hadha, Hgsnat, Hmox1, Hnf1a, Il27ra, Klrc1, Kpna1, Ldlr, Lepr, Lgals3, Lif, Mc4r, Mir122, Mrps34, Mst1r, Mta2, Ncoa5, Nfe2l2, Nr0b2, Nr1h3,
Nr1h4, Oma1, Pafah2, Phyh, Pilra, Pon3, Prkcz, Prox1, Sik3, Slc26a1, Slc39a14, SLCO1B1, Srxn1, St6galnac2, Tgfb1, Trafd1, Uaca, Zdhhc13

Set: MP:0002941 increased circulating alanine transaminase level
